# RNA polymerase III general transcription initiation factor binding

Organism: Drosophila melanogaster
Source: Gene Ontology annotations
Aspect: molecular function
Evidence codes: IPI physical interaction

Binding to an RNA polymerase III transcription factor, a protein required to initiate or regulate transcription by RNA polymerase III.

Genes annotated directly (1):
- Trf (TBP-related factor): enables, IPI with Brf PMID:10850489

Identifier: GO:0001025
Parent terms: is a general transcription initiation factor binding
